Phenotype: abnormal CD8-positive, alpha-beta cytotoxic T cell morphology
Species: Mus musculus
Database: Mouse Genome Informatics, Mammalian Phenotype annotations of single-gene genotypes
Description: any structural anomaly of a CD8-positive, alpha-beta T cell capable of killing target cells in an antigen specific manner
Identifier: MP:0002436
Synonyms: abnormal CD8-positive, alpha-beta cytotoxic T lymphocyte morphology; abnormal CD8-positive, alpha-beta cytotoxic T-cell morphology; abnormal CD8-positive, alpha-beta cytotoxic T-lymphocyte morphology
Parent terms: is a abnormal CD8-positive, alpha beta T cell morphology

Genes whose perturbation gives this phenotype (14):
- B2m (beta-2 microglobulin): B2m<tm1Jae>/B2m<tm1Jae> PMID:2139497
- B4galt3 (UDP-Gal:betaGlcNAc beta 1,4-galactosyltransferase, polypeptide 3): B4galt3<em1Masn>/B4galt3<em1Masn> PMID:37901252
- Cimap2 (ciliary microtubule associated protein 2): Cimap2<Retro>/Cimap2<Retro> PMID:25883318
- Cytip (cytohesin 1 interacting protein): Cytip<tm1Tes>/Cytip<tm1Tes> PMID:16809763
- Dock2 (dedicator of cyto-kinesis 2): Dock2<m11Btlr>/Dock2<m11Btlr>
- Lgals3 (lectin, galactose binding, soluble 3): Lgals3<tm1Ftl>/Lgals3<tm1Ftl> PMID:16723706
- Mbd2 (methyl-CpG binding domain protein 2): Mbd2<tm1Bh>/Mbd2<tm1Bh> PMID:34420035
- Nkg7 (natural killer cell group 7 sequence): Nkg7<tm1.1(KOMP)Vlcg>/Nkg7<tm1.1(KOMP)Vlcg> PMID:32839608
- Psmb10 (proteasome (prosome, macropain) subunit, beta type 10): Psmb10<tm1Mgro>/Psmb10<tm1Mgro> PMID:16709825
- Psmb9 (proteasome (prosome, macropain) subunit, beta type 9 (large multifunctional peptidase 2)): Psmb9<tm1Stl>/Psmb9<tm1Stl> PMID:7600282
- Serpinb9 (serine (or cysteine) peptidase inhibitor, clade B, member 9): Serpinb9<tm1Arp>/Serpinb9<tm1Arp> PMID:16618603
- Slc39a3 (solute carrier family 39 (zinc transporter), member 3): Slc39a3<tm1Gka>/Slc39a3<tm1Gka> PMID:15964816
- Tbx21 (T-box 21): Tbx21<tm1Glm>/Tbx21<tm1Glm> PMID:11786644
- Themis (thymocyte selection associated): Themis<m3Btlr>/Themis<m3Btlr>
